Organism: Homo sapiens
Source: miEAA, HMDD precursor

microRNAs (1):
- hsa-mir-184

microRNA set: Cornea Squamous Cell Carcinoma
